Organism: Homo sapiens
Source: HGNC gene groups

Members (9):
- CIAO1
- CIAO2A
- CIAO2B
- CIAO3
- CIAPIN1 (cytokine induced apoptosis inhibitor 1)
- MMS19
- NDOR1 (NADPH dependent diflavin oxidoreductase 1)
- NUBP1
- NUBP2

Gene group: Cytosolic iron-sulfur assembly components
References: PMID:26099175, PMID:23891004, PMID:23585563.
Identifier: HGNC group 1028
Parent terms: subgroup of Iron-sulfur assembly components
